Gene list: MP_ABNORMAL_APOLIPOPROTEIN_LEVEL
Species: Mus musculus
Database: MSigDB 2026.2.Mm, Mammalian Phenotype Ontology
Description: anomaly in the amount of the a protein that is frequently a component of a lipoprotein complex
Exact source: MP:0010331

Members (8):
Apob, Bpnt1, Ces1g, Ilrun, Osbpl8, Pla2g6, Tm6sf2, Uts2
